# NVS-MLLT-1

Organism: Homo sapiens
Source: Probes & Drugs

Targets (8):
- SLC6A2 (solute carrier family 6 member 2): biochemical pActivity 5.06
- PIM1 (Pim-1 proto-oncogene, serine/threonine kinase): biochemical pActivity 5.07
- HRH3 (histamine receptor H3): biochemical pActivity 6.54
- MLLT3 (MLLT3 super elongation complex subunit): inhibitor; biochemical pActivity 6.59
- CHRM2 (cholinergic receptor muscarinic 2): biochemical pActivity 5.75
- MLLT1 (MLLT1 super elongation complex subunit): inhibitor; biochemical pActivity 6.89
- TRIB2 (tribbles pseudokinase 2): biochemical pActivity 5.46
- ACHE (acetylcholinesterase (Yt blood group)): biochemical pActivity 6.6
